DNA double-strand break processing
Candida dubliniensis CD36, Gene Ontology annotations

The 5' to 3' exonucleolytic resection of the DNA at the site of the break to form a 3' single-strand DNA overhang.

Identifier: GO:0000729
Parent terms: is a DNA metabolic process; part of double-strand break repair
Aspect: biological process
Evidence codes: IEA electronic annotation

Genes annotated directly (1):
- MRE11 (MRX complex nuclease subunit): acts upstream of or within, IEA
